# NONHSAG055539

Organism: Homo sapiens
Source: miEAA, NPInter mature

microRNAs (11):
hsa-miR-212-5p, hsa-miR-330-3p, hsa-miR-342-3p, hsa-miR-4319, hsa-miR-326, hsa-miR-125a-3p, hsa-miR-125b-5p, hsa-miR-331-3p, hsa-miR-339-5p, hsa-miR-27b-3p, hsa-miR-214-5p
